# PMC3048384-pcbi.1001095.s002.xls-target Genes Annotated txt-Table S1 List Of Selected Target Genes Red Labels Indicate Up-Regulation And Green Labels Genes Are Down-Regulated

Organism: Homo sapiens
Source: Enrichr library Rummagene signatures
Set type: gene sets mined from supplementary tables of open-access papers
Resource: https://rummagene.com/

Labelled up (79):
ABCA1, ANK3, ANKRD26, ANXA2, ANXA2P2, APLP1, ARHGDIG, ASIC2, ATP6V1G2, BCAT1, BTG1, CD163, CDK2, CDK4, CDKN2D, CFI, CHEK1, CNIH4, CTSK, CXCR4, DOCK9, EGFR, ETS1, F2R, FLNA,
FN1, GABRA4, GBE1, GBP1, GBP2, GBP3, GNS, GOT1, GRK3, HEXB, HMGB2, HTR2A, IGFBP2, IGFBP3, LAMC1, LPL, MAP1A, MCM3, MDK, MMP2, MSN, NELL1, PCNA, PEG3, PLAU,
PLSCR1, PPP2R2C, PRRX1, PTX3, RAB3A, RBBP8, SHC1, SHMT2, SMC4, SNAP91, SNRPG, SNRPGP15, SSTR1, STMN1, STXBP1, SYNGR1, TCF3, TGFB2, TNFRSF10A, TNFRSF10B, TNFRSF10C, TNFRSF10D, TP53, TPRKB, TSPAN6,
UBE2C, VAMP2, WEE1, YBX3

Study: PMC3048384
